Gene list: GOBP_TELENCEPHALON_DEVELOPMENT
Species: Homo sapiens
Database: MSigDB 2026.2.Hs, GO biological process
Description: telencephalon development
Exact source: GO:0021537

Members (176):
FXR1, EZH2, DIXDC1, TRAPPC9, NOTCH2NLA, KDM6B, NF1, BBS2, AQP1, WNT5A, XRN2, HTR6, FEZF1, SRD5A1, KDM2B, SLIT2, NUMB, DISC1, SHANK3, ATP1A2, NRGN, AGTPBP1, CNTNAP2, EPHA5, TUBA1A,
GSK3B, LAMB1, FOS, BNIP3, SZT2, DAB1, EIF2B5, FOXP1, TMEM108, DMD, MGARP, SALL1, AKIRIN2, SLC32A1, HES5, ARL13B, GRIA1, GSX2, CASP3, TSKU, INHBA, FLNA, RTN4R, GART, SEMA3A,
SCT, BTBD3, SUN2, SLC2A1, KCNA1, ID2, CDK5R1, C12orf57, FEZ1, ADAT2, SRD5A2, NEFL, DRD2, EFNA2, EFHC1, TBR1, KCNA2, SOCS7, GRIN3A, MBOAT7, PHACTR1, PHLPP2, CDK6, KIF14, PLXNA4,
FXR2, RTN4RL1, KCNC1, NCAPG2, PPP1R9B, SMC4, MDK, FAT4, SIX3, CSF1R, NDE1, MCPH1, KIF26A, LHX6, TUBB2A, FEZF2, SLC8A3, NCOA1, EOMES, XAB2, FUT1, ATP2B4, NPY, PAX6, BMP4,
ZMIZ1, DRD1, PALS1, CXCL12, ROBO1, ATP1B2, NUMBL, ARHGAP11B, SCN5A, LRRK2, SRGAP2, HTR5A, DRAXIN, OGDH, NFIB, RTN4, BBS4, MFSD2A, ATIC, RELN, EPHB2, KIRREL3, PROX1, LPAR1, RARA,
ZIC3, BLOC1S6, NTRK2, FGF13, PEX13, NEUROD1, SRGAP2C, WDR62, P2RY12, UQCRQ, NARS1, ERBB4, AVPR1A, CSNK2A2, SALL3, FOXB1, RYK, NSUN5, ADAT3, LHX1, SEMA6B, BMP2, ROBO2, BLOC1S2, NDEL1,
CCDC85C, AVPR2, PAFAH1B1, NOTCH2NLB, LRP8, SLC38A2, ZIC1, PLXNA3, TMEM14B, FOXP2, ZDHHC16, CFL1, NOTCH2NLC, EZH1, ADGRG1, ZSWIM6, MKKS, PLCB1, DAB2IP, SUN1, SKI, RTN4RL2, PTEN, SMC2, EPHB3,
COL3A1
